WNK4 (WNK lysine deficient protein kinase 4)
Homo sapiens, KEA3, The Kinase Library library

Content: substrates predicted from peptide-array kinase motifs

Predicted substrates (880):
ABCB1, ABHD15, ACAP1, ACIN1, ACLY, ACOT7, ACTA1, ACTA2, ACTC1, ACTG2, ACTN1, ACTN2, ACTN3, ACTN4, ADAM22, ADAR, ADGRG2, ADRA1D, ADRB1, ADRB2, AGAP2, AHNAK, AJM1, AKAP5, AKNA,
AKT1, ALKBH5, ALYREF, ANK3, ANKRD33B, ANLN, ANXA11, ANXA2, APC, APOBEC1, APOBEC3B, ARAP3, ARGLU1, ARHGAP11A, ARHGAP17, ARHGAP19, ARHGAP21, ARHGAP22, ARHGAP25, ARHGAP30, ARHGAP32, ARHGAP35, ARHGAP39, ARHGAP45, ARHGAP6,
ARHGEF17, ARHGEF18, ARHGEF2, ARHGEF28, ARHGEF3, ARHGEF5, ARK2N, ARMC1, ARPIN, ARPIN-AP3S2, ASB3, ATAD2, ATAD2B, ATF1, ATG16L2, ATOSB, ATOX1, ATP8B1, ATR, ATRX, ATXN2L, AURKB, AURKC, BAD, BAHD1,
BAIAP2L2, BAZ1A, BAZ2A, BCAM, BCL2L11, BCLAF1, BCLAF3, BDP1, BEND3, BLNK, BLTP2, BLVRA, BMPER, BOD1L1, BRAF, BRCA1, BRCC3, BRPF1, BTN3A3, CAAP1, CABLES1, CABLES2, CACNA1B, CACNG2, CAMK2B,
CAMK2D, CAMK2G, CAMSAP1, CAMSAP2, CAPN2, CARHSP1, CASC3, CASK, CASKIN1, CASKIN2, CASP9, CBLB, CCDC6, CCDC88B, CCM2, CCR7, CD1D, CD36, CD74, CDC25A, CDC25C, CDC27, CDC42BPA, CDC42BPG, CDC42EP1,
CDC42EP4, CDCA2, CDCA5, CDK11B, CDK12, CDK13, CDK16, CDK17, CDKN1A, CDKN1B, CDKN2A, CDR2L, CEACAM1, CENPA, CENPF, CEP131, CEP170B, CEP72, CERT1, CGNL1, CHAF1A, CHD1, CHEK1, CHERP, CHKB,
CHORDC1, CIRBP, CKAP2, CLCN2, CLK1, CLK2, CLK3, CLK4, CNOT12, CNOT3, CNP, CNPY4, COL17A1, COPB1, CPSF6, CRACDL, CREB1, CREBBP, CRYBG1, CTBP1, CTDSPL2, CTNND1, CTPS1, CWC22, CX3CR1,
CXCR4, CYTH2, DAPK3, DAPP1, DAXX, DCLRE1C, DDX3X, DDX5, DDX54, DENND1C, DENND4B, DENND4C, DEPDC5, DGAT1, DHX36, DLG1, DLGAP1, DMXL1, DNAAF5, DNPEP, DNTTIP1, DOCK10, DOCK2, DOCK7, DONSON,
DOT1L, DPYSL2, DR1, DRD2, DSP, DUOX1, DUSP7, DUSP9, EDC3, EDNRA, EFNB3, EGFR, EI24, EIF2AK2, EIF2AK3, EIF3D, EIF4EBP1, EIF4EBP2, EIF4G1, EML4, EMSY, ENGASE, EP300, EP400, EPB41,
EPHB2, EPHB3, EPHB4, EPPK1, EPRS1, ERBB2, ERCC6L, EXPH5, FAM13A, FAM53B, FAM53C, FARP2, FBXW7, FCHO1, FGA, FGD5, FHOD1, FLII, FLNC, FMNL2, FMNL3, FNIP1, FOXG1, FOXO1, FOXO3,
FOXO4, FOXP3, FRMD4B, FRMD6, FRYL, FTSJ3, FUS, FXN, FXYD1, FYB1, GABRB1, GABRB3, GANAB, GAS2L1, GCLM, GEMIN5, GFAP, GIGYF2, GIPC1, GIT1, GIT2, GLO1, GMIP, GMNN, GNA15,
GNMT, GOLGA4, GOT2, GP1BA, GPATCH8, GPR15, GPR75-ASB3, GRIK1, GRIN1, GRK7, GRWD1, GSDMD, GSK3A, GTF2F1, GTF2I, GTSE1, GUCA1B, H1-1, H1-2, H1-3, H1-4, H1-5, H1-6, H2AX, H2BC3,
H3-3A, H3-3B, H3-4, H3-7, H3C1, H3C10, H3C11, H3C12, H3C13, H3C14, H3C15, H3C2, H3C3, H3C4, H3C6, H3C7, H3C8, HABP4, HASPIN, HBP1, HDAC4, HDAC8, HEATR3, HELLS, HID1,
HNRNPA0, HNRNPA1, HNRNPA2B1, HNRNPA3, HNRNPC, HNRNPCL1, HNRNPCL2, HNRNPCL3, HNRNPCL4, HNRNPF, HNRNPH3, HNRNPK, HNRNPL, HOXA9, HP1BP3, HRH1, HSPB1, HUWE1, IGFBP1, IL2RA, IL9R, ILDR1, ILF3, ILK, INCENP,
INSR, IQCE, IQGAP3, IQSEC1, IRAG1, IRS1, IRS2, IRS4, ISCU, IST1, ITGB3BP, ITPR1, ITPR2, ITPR3, ITSN1, JAG1, JMJD6, JPH1, JPH2, KALRN, KAT5, KCMF1, KCNH2, KCNJ1, KCNJ11,
KCNJ12, KCNJ16, KCNJ5, KCNK12, KCNK3, KCNK9, KCNN2, KCNQ2, KCNQ3, KDM1A, KIAA0319, KIAA0930, KIAA1210, KIAA1217, KIAA1671, KIF13A, KIF13B, KIF20A, KIF23, KIF27, KIF2C, KIF4A, KLC2, KLC3, KLC4,
KMT2A, KNL1, LARP1, LARP4B, LBR, LDB1, LEMD2, LHX3, LIMK2, LIN9, LLGL2, LMO7, LPAR1, LRCH2, LRCH4, LTB4R, LTF, LYSMD1, LYST, MACF1, MAGI3, MAP2, MAP3K11, MAP3K2, MAP3K5,
MAP3K7, MAP4K2, MAPKAP1, MARK1, MARK2, MARK3, MAST1, MATR3, MAZ, MBTD1, MCM2, MCM9, MCTP2, MECP2, MIDEAS, MINK1, MKI67, MLF2, MMP14, MORC3, MPRIP, MRE11, MSANTD4, MSX2, MTCL1,
MTMR10, MTMR3, MTUS1, MYBPC2, MYBPH, MYCT1, MYD88, MYH14, MYL9, MYO7B, MYO9B, MYOD1, NADK, NCAPD3, NCAPH, NCBP2, NCF1, NCF4, NDE1, NDEL1, NDRG2, NDRG3, NEB, NEDD4L, NEK9,
NELFA, NEO1, NES, NET1, NF1, NGDN, NHS, NHSL1, NHSL3, NIN, NKD2, NLGN4X, NLRP2, NOLC1, NOP2, NOS3, NOX5, NPAT, NPR1, NSD1, NSD2, NSD3, NSMCE4A, NSRP1, NUAK1,
NUMA1, NUMB, NUP93, OAS2, OBSCN, OPHN1, ORAI1, OSBPL10, P2RY2, P3H3, PABPC1, PABPC4, PAK6, PALLD, PALM2AKAP2, PANK2, PANK4, PARVA, PARVB, PASK, PATJ, PAWR, PBRM1, PCF11, PDE3A,
PDE3B, PDE4D, PDS5B, PELI1, PFKM, PFKP, PHACTR4, PHC2, PHF3, PHIP, PHLDB1, PHRF1, PIGB, PIK3AP1, PIK3R5, PIM1, PIMREG, PINK1, PIP5K1A, PIP5K1C, PITPNB, PKD2, PKD2L1, PKP4, PLCE1,
PLD2, PLEC, PLEK, PLEKHA2, PLEKHA3, PLEKHA6, PLEKHG3, PLEKHN1, PLK1, PLXNB1, POLA1, POLB, POM121, POM121C, POU2F1, POU2F3, POU5F1, PPARGC1A, PPFIBP1, PPFIBP2, PPIP5K2, PPM1H, PPP1R10, PPP1R11, PPP1R12A,
PPP1R12B, PPP1R1A, PPP1R3D, PPP1R3G, PPP1R8, PREX1, PRICKLE1, PRICKLE2, PRICKLE3, PRKACA, PRKACB, PRKACG, PRKCSH, PRKD1, PRKD2, PRKD3, PRKDC, PRM1, PRM2, PROSER2, PRPF38B, PRRT3, PSRC1, PTGDR2, PTGER4,
PTH1R, PTOV1, PTPN1, PTPN12, PYGL, PYGO2, RAB11A, RAB11B, RAB11FIP5, RAB18, RAB25, RAB27A, RAB27B, RACGAP1, RAD17, RAD51, RAD9A, RALA, RALGAPA2, RALGPS2, RALY, RAN, RAP1GAP2, RAPGEF2, RAPGEF6,
RAPH1, RASAL2, RASAL3, RASGRF1, RASGRP1, RASGRP2, RASGRP3, RASIP1, RASSF1, RBBP6, RBM12B, RBM15, RBM15B, RBM17, RBM27, RBM28, RBMX, RBMX2, RBMXL1, RCSD1, REPS2, RERE, RESF1, REV3L, RFC3,
RFX7, RGCC, RGL1, RGS10, RGS18, RGS3, RHBDF2, RIPOR2, RMDN3, RNF123, RNF19A, RNF31, RNFT2, RPL13A, RPL15, RPL28, RPL3, RPL31, RPL34, RPL4, RPS19, RPS6, RPS7, RPTOR, RRAD,
RRP12, RRP1B, RSBN1, RSF1, RSRC1, RSRC2, RTEL1, RTKN, RUNDC3A, RUNX2, RUNX3, S1PR1, SACK1B, SACK1H, SAMD4B, SASH1, SBDS, SCAF1, SCAF11, SCAF4, SCARF2, SCLT1, SCN5A, SCN7A, SCYL1,
SELENON, SELL, SEPTIN1, SEPTIN8, SERPINB9, SETD1A, SETD2, SF1, SF3B1, SFPQ, SGO1, SGTB, SH2B1, SH2D3C, SH2D4B, SH3BP4, SHANK3, SHC1, SHKBP1, SHMT2, SHROOM3, SHTN1, SIRT7, SLC14A2, SLC1A3,
SLC20A2, SLC24A3, SLC39A7, SLC43A2, SLC45A4, SLC4A2, SLC4A4, SLC6A15, SLC8A2, SLC8B1, SLC9A1, SLC9A3, SLC9A5, SLX9, SMCHD1, SMTNL2, SNX6, SON, SP100, SPATA13, SPATA18, SPECC1L, SPIN1, SPNS1, SPR,
SRBD1, SRRM1, SRRM2, SRSF1, SRSF10, SRSF2, SRSF3, SRSF4, SRSF5, SRSF6, SRSF7, SRSF8, STAR, STK39, STON2, STRN3, STRN4, STX12, STX7, SUGT1, SUN1, SUN2, SUPT16H, SVIL, SYNE2,
SYNE4, SYNM, SYNPO, SYT6, SYTL1, TACSTD2, TAOK1, TBC1D1, TBC1D12, TBC1D16, TBC1D4, TBXA2R, TCAP, TCF12, TCF20, TCF3, TECPR2, TERF1, TERF2IP, TERT, TGM1, TH, THRAP3, TICRR, TIMELESS,
TJP2, TJP3, TKFC, TMEM9B, TMX2, TNNI3, TNS2, TOPORS, TOR4A, TP53, TP53BP1, TP53RK, TPH2, TPPP, TRA2A, TRA2B, TRAPPC14, TRIM2, TRIM22, TRIM3, TRIP12, TRIP6, TRPM2, TRPM8, TRPS1,
TSC2, TSTD1, TTBK1, TTBK2, TTC39B, TTC7B, TTN, TUSC2, TWIST1, UBE2O, UBE3A, UBL7, UBR5, USP13, USP35, USP54, VASP, VCP, VDR, VEPH1, VGLL4, VHL, VIL1, VPS13D, VTN,
WDR13, WDR62, WEE1, WNK1, WNK4, WT1, YAF2, YJU2B, YLPM1, ZBTB44, ZC3HAV1, ZDHHC5, ZFC3H1, ZFP36, ZKSCAN1, ZMYM4, ZNF185, ZNF212, ZNF316, ZNF322, ZNF354A, ZNF354B, ZNF384, ZNF395, ZNF516,
ZNF561, ZNF609, ZNF638, ZZEF1, ZZZ3
